Organism: Homo sapiens
Source: Human Phenotype Ontology gene annotations

Genes with this phenotype in their diseases (3):
- ETFDH (electron transfer flavoprotein dehydrogenase): multiple acyl-CoA dehydrogenase deficiency (OMIM:231680)
- ETFA (electron transfer flavoprotein subunit alpha): multiple acyl-CoA dehydrogenase deficiency (OMIM:231680)
- ETFB (electron transfer flavoprotein subunit beta): multiple acyl-CoA dehydrogenase deficiency (OMIM:231680)

Phenotype: Electron transfer flavoprotein-ubiquinone oxidoreductase defect
A deficiency of the electron transfer flavoprotein-ubiquinone oxidoreductase.
Identifier: HP:0003647
Parent terms: is a Abnormality of mitochondrial metabolism
